HP_POOR_SUCK
Homo sapiens, MSigDB 2026.2.Hs, Human Phenotype Ontology

Poor suck. An inadequate sucking reflex, resulting in the difficult of newborns to be breast-fed. [https://orcid.org/0000-0002-0736-9199]

Exact source: HP:0002033

Members (182):
AASS, ALG12, ARHGAP29, ARHGEF38, ARID1A, ARV1, ARX, ASPA, ATP6V0A1, ATP6V1B2, ATP7A, ATPAF2, ATRX, BMP4, BRAF, CACNA1E, CASK, CBL, CDH1, CDKL5, CDON, CHAT, CHRNA1, CHRNB1, CHRND,
CHRNE, CNTN1, COBLL1, COL13A1, COL2A1, COLQ, COX18, CRIPTO, DHCR7, DHDDS, DISP1, DLG1, DLK1, DLL1, DLX4, DMXL2, DONSON, DOT1L, DPYD, DST, DYRK1A, ECHS1, EIF4A2, FBXO22, FEM1B,
FGF8, FGFR1, FOXH1, GAS1, GBA1, GCH1, GCSH, GGPS1, GLI2, GLRA2, GNAO1, GNB2, GRHL3, GRIN1, GRM7, HADHA, HADHB, HERC2, HRAS, HTRA2, IDH1, INPP4A, IRF6, KCNA1, KDM2B,
KIF5A, KMT5B, LAMB2, LGI1, LYRM4, MAGEL2, MECP2, MEG3, MKRN3, MPV17, MSX1, MT-TE, MTM1, NAA20, NADK2, NDUFS8, NECTIN1, NEUROD2, NIPBL, NODAL, NONO, NOTCH3, NPAP1, NSD1, NUDT2,
NUP214, OCA2, OTC, PDGFRA, PEX1, PEX12, PEX19, PEX2, PEX5, PIGP, PIGQ, PLAA, PLCH1, PNKP, POGZ, PPP1R21, PQBP1, PTCH1, PTPN23, PTS, PWAR1, PWRN1, RAPSN, RARS2, RERE,
RHBDF2, RHOBTB2, RIC1, RTL1, SATB2, SCN1B, SCN2A, SEL1L, SEPSECS, SGSM3, SHH, SIK1, SIM1, SIX3, SLC25A1, SLC25A19, SLC25A22, SLC32A1, SLC52A1, SLC5A7, SMARCB1, SMARCC2, SMC1A, SNORD115-1, SNORD116-1,
SNRPN, SOX11, SPTBN1, SPTBN4, SRSF1, STAG2, STIL, TALDO1, TBC1D24, TGIF1, TP63, TRIM8, TRIO, TRMT10C, TRMU, TSEN15, TSEN2, TSEN34, TSEN54, TSFM, UBA1, UBB, UBE3A, UGP2, UNC13A,
UQCRC2, USP7, VPS13B, VRK1, ZFX, ZIC2, ZNF699
